Kinase: CDK8 (cyclin dependent kinase 8)
Species: Homo sapiens
Database: KEA3, BioGRID 2021 library
Content: binding partners from BioGRID

Interacting proteins (196):
MED13, PRIM1, PPIL2, BMPR1A, BRIP1, GEMIN5, CELF1, UBL4A, MDC1, MED12, WDR77, SMC1A, MED13L, ISY1, EHMT2, CCNC, POLR3C, CDK19, YEATS2, LAS1L, TOP1, NUP205, PPM1G, PAF1, MED22,
MFAP1, KRAS, AURKA, WDHD1, MLH3, MSH2, GTF3C3, BCL6, CEBPB, WDR5, TICRR, BUB1, RNF20, SBNO1, CDH1, GTF3C5, GTF2E2, SEC16A, HIVEP1, POLR2A, MED20, MED25, MBIP, RADX, SREBF1,
MED27, KAT14, SUZ12, STK38, PPP1R12A, NRIP1, GCFC2, MTA3, TRRAP, ZSCAN21, THRAP3, MYSM1, ZBTB35, SMARCC2, GTF3C1, CREBBP, TAF6L, BCCIP, SMC3, MTBP, RBM4, POLR2C, GNL2, KAT2B, PRMT5,
TCEA1, AQR, DENND4C, MED14, MED10, MED30, FTSJ3, KIF4A, GTF2E1, USP7, TP53, PNISR, PPP4R3A, MNAT1, SLC4A1AP, PARP1, MED24, CTDP1, FASN, SRGAP1, RIF1, CDC37, SMAD2, RBM45, KAT2A,
PCF11, MED8, ELOA, HERC2, TBX3, PCID2, SUPT7L, H3C14, TAF1, CCND1, CTR9, MED1, FBXW7, MED23, WAPL, SMAD1, MBP, BRCA1, MED29, GET4, MED9, GTF3C4, SMAD3, H3-5, NACC1,
PES1, ERCC3, ERBB2, THRA, TOPBP1, LDLR, ESR2, ZZZ3, HSP90AA5P, NIPBL, HCRTR1, ARID4B, CCNH, TP53BP1, SUGP2, MED16, BAG6, SMARCA4, MED21, POLR1D, CDK11B, MED28, HNRNPL, SMARCC1, WWP1,
MED4, MED19, ZNF830, CDK8, RAD18, PRIM2, XAB2, HIF1A, ESF1, HNRNPD, MAML1, MGA, POLA2, CDK16, MED11, MED15, WIZ, HDGF, CDK12, MED12L, MED18, MCC, HNRNPF, POLA1, DDX10,
MED26, TADA2A, TADA3, SKIC8, KPNA1, MED17, SMAD5, ESR1, ZNF281, GTF2F1, SMARCA2, ZMYM4, EHMT1, LZIC, SMARCB1, MED7, BUD13, BRPF3, MED31, MYC, MED6
